Relations of Homo sapiens ARFIP2 in MSigDB transcription factor motif sets, through Pathway Commons

ARFIP2 has its expression controlled by ELK1; ETV7; GABPA; GABPB2; HNF4A; LEF1; MAZ; NHLH1; NR3C1; PAX4; PAX5; SP1; SREBF1; TCF3; TFAP4; ZEB1.